microRNA: hsa-miR-32-5p
Species: Homo sapiens
Database: ENCORI (starBase), predicted sites supported by Argonaute CLIP-seq

Targets (1651):
DORIP1, GEMIN2, MBNL3, TPD52, UBXN1, NFYA, SH2B3, PSME3, PPTC7, MSANTD4, VMA21, INO80D, PRELID3B, KATNIP, CLDN12, LONP2, PDXDC1, MAP9, LATS1, RNF125, ANK3, EIF5B, CDC42SE2, PEX5, ITGB3,
PPP1R3D, FRS2, RBM39, VPS18, FRY, ATOX1, ATRX, INSIG2, RMND5A, FAM20C, CNOT4, LYRM7, CSF3, GTF3C4, HACD3, ICE1, HP1BP3, GLCCI1, ZNF430, SFMBT2, PLD1, PLP2, PIP5K1C, STX11, SH3BP4,
KLHL3, MRS2, RBL2, TENT4B, CEND1, GSK3B, SDC2, CALU, TMX4, EEIG1, IBTK, CLDN11, FGD6, TNFSF11, SLC7A11, CDH1, CXCL5, NHLRC2, LIN54, FMN2, ABCA1, TOB2, PSMD5, SNX18, EFNA5,
LYSMD3, GLS, SNAI1, RPL22, SSBP3, AIFM1, PPP1R12B, ZHX1, GXYLT1, ZBTB11, E2F7, RASSF3, DENND11, LAMP2, CNKSR3, TECPR2, MED29, ROBO2, NUCKS1, CEP350, KLHL14, SOX9, TAB2, PDZD8, UBE2D1,
STAT2, STXBP1, FUBP3, PPID, ABCF2, ADO, TENT5A, RGL1, C6orf62, ARPP19, USF2, SBNO1, IRF2BPL, KIFBP, MPPED2, ITM2B, NFIA, DYRK2, ATP8B2, IKZF2, USP44, RNF166, FOXG1, FGF5, PTEN,
RBAK, SYPL1, RIC3, WDR76, DAAM1, SLC22A9, ZMAT3, P2RY1, PPM1L, ARHGEF10, GNPDA2, ANKIB1, COL1A2, NSD2, SLC37A3, PSMD12, NDFIP1, BTG2, AFF1, LRRC8B, LIN7C, XKR7, UBE2K, TRIO, GATAD2B,
ANGPTL2, ZDHHC5, DLST, SPRYD4, ARHGAP31, ST13, GCLC, SREK1, MICU1, MTHFD2, VEZF1, MYO5A, MRTFB, CCDC85C, LYSMD4, BICD2, SLC17A6, TIA1, DST, CPEB4, XPNPEP3, CDK16, NAB2, COG3, CPEB3,
CAMTA1, NFIX, FAM76B, GABPB1, RPL22L1, EPB41L3, ASH1L, FKBP14, REST, HOXC8, PCDH9, SMU1, ARFGEF2, CCDC6, TMEM263, PTBP3, SRXN1, TET3, ANXA7, MTURN, ITPR1, RAC1, IDH3A, AUTS2, CDC42,
TMEM98, BAZ2A, GRIA1, TNFRSF13B, VEZT, DIDO1, SLC2A3, YOD1, TAF5L, MCOLN2, ANGEL2, NF1, G2E3, FHIP2A, ACVRL1, BSDC1, DKK1, AC093884.1, SATB2, CDR2L, LBR, LONRF3, BCL9, HOXD10, WWP2,
DCAF8, SVIP, GLYR1, GBP3, SLC9A1, MTMR4, PDE4D, PGAM5, PELI1, TNKS, SELENOT, TMEM255A, SAMD8, DKK3, MFF, GFPT2, DNM1L, SLC6A15, NEFH, ELOVL6, SNAP91, LAPTM4A, PAM, WDR37, MSH2,
ELOVL4, GATA3, DCLK1, CTDSPL, CASQ2, SUMF2, UBE2Z, RREB1, LGALS3BP, EPC2, CD69, RPS6KB1, USP28, UGP2, ATL3, RAB11FIP1, NUP160, FERMT2, TMEM267, PPP2R5A, KPNA5, PRDM15, RUNX1T1, VCL, PAQR3,
SMAD3, ZNF148, JRKL, RFX1, DIRAS1, DBT, SMIM11, NPTN, KCTD2, FAR1, AHCYL1, HOXD1, ZNF507, PER2, ZNF516, BOD1L1, DCP1A, SERBP1, TM9SF2, ILF3, ULK1, KDM4B, EDIL3, SIRPA, NOL11,
EP300, CLK3, SC5D, TARBP1, RYK, SASS6, EPHA4, PKP4, POLR2M, TCEAL4, NEXMIF, ASTN1, TRNT1, ZCCHC14, ZFHX3, HTT, NR3C1, SLC25A45, IL10RB, LPAR1, NFYC, HACE1, HNRNPM, BCL10, GATA6,
CCND2, ANAPC13, PALM2AKAP2, RDH10, ETS1, BZW1, SH3PXD2A, CDK5R1, AZIN1, SOX4, TMED10, GALNT7, TAGAP, PCDH1, AFAP1, RAP2B, EMCN, KLHL18, ZSCAN12, SOD1, RBM47, FBN2, NUP43, GABRA2, NR1D2,
CEBPA, ACOX1, PCDH8, AC098850.3, DUSP1, GMFB, CCAR1, GPATCH8, HECTD2, MACROH2A1, SCAMP5, CUTC, ALG10, RPSA, METTL9, DDI2, ZNF654, SACM1L, EGFR, PAK2, SGK1, CNKSR2, YIPF5, ACTR1A, PDCD6IP,
EVI5, MAP4K3, AICDA, MEF2D, OPA3, CCDC71L, PALLD, INHBB, TBC1D4, RAP1B, GIPC1, ANKRD46, DSTYK, KLF4, PLEKHA1, PDHB, PCDH11X, MAL2, ARL2BP, RAP2A, CBFB, MYO1B, FAM135A, HLF, HCN2,
SETD5, PRDX5, FKBP1A, DERPC, CELF2, CD276, ADARB2, PIM1, STEAP3, ATP2B4, C19orf12, AC136475.9, ARPC2, PANK3, RAB14, ZDHHC6, ZCCHC2, CPSF6, FILIP1, PPIP5K2, H3-3B, GREB1L, HRH1, MAP1B, LNPK,
NAGA, IPO5, MARK1, KLHL11, AP000295.1, FOXN2, TRIM36, RPE, SUN1, PAWR, PAPOLA, FBXO41, MOB4, VCPKMT, CEP170B, ADI1, NBEA, CST3, PPM1H, ARHGAP5, NEBL, ABI3BP, SRRM4, SCARB2, KIF1B,
ITPRID2, PSMD14, ARIH2, DUSP5, TRAF3, AHR, SV2A, CIC, GANAB, SLC25A16, ZBTB20, MIS12, CBR4, UBIAD1, ATXN1, UQCRB, FXR1, DENND5B, RALYL, GREM1, LAMA4, MBD2, PNMA1, BRPF3, PRDX3,
SEC24A, CYLD, PLPPR4, MDM2, SRP9, CCDC117, PLIN4, RAD23B, KCNA1, EIF5, TEF, APPL1, NEFL, PSD3, TTYH3, FADD, MET, TNPO3, SLC16A10, PLPP3, OSBPL9, SLC7A1, TTC9, PTPN3, SYBU,
ADCY3, PROSER1, RCAN2, GPRASP3, DCUN1D4, PIK3C2A, CISD2, TRAPPC13, ASB7, PTPN12, CLSPN, CDC27, CNIH1, MMP16, STAM, PDPN, PLAGL2, HNRNPA3, LPP, GABARAPL1, ANP32E, DNAJC27, HIPK1, MORC3, MUCL1,
ENPP4, ZNF207, FECH, EDEM1, COL19A1, ZNF791, C6orf120, TXLNA, CLGN, IL1R1, ALDH1A3, ZNF721, MBOAT1, CASP3, SH3D19, ZNF322, KMT2A, CDC6, CHTF8, TENT4A, TNS1, CNEP1R1, CREM, HDHD2, ALKBH3,
SCML1, TOR1B, ZNF804A, ALG10B, KDM2A, JADE1, LPL, ITGA5, TMEM127, GPRC5A, CNNM4, PPCS, SCG5, ATP7B, ABHD2, RBFOX2, RANBP9, AGGF1, STRN, UBE2W, EGFL7, SLC40A1, RNF19A, LMO2, MYO1C,
ZNF689, CDC42EP2, NSD3, GDF11, ANTXR1, PDE8A, GIT2, UBE2Q2, GSE1, GOLGA8B, CAND1, NUDT21, ULBP2, SETD7, POLR1B, HDIP1, ZNF267, EEF1E1, DOCK5, AURKA, HMGCR, TP53, BLTP1, MED19, ATP11C,
SLC45A3, NKAPD1, SERTAD2, KDSR, RPRD2, SEL1L, AC009779.3, YIPF4, RNF214, CDCA7L, TASOR, PRPF40A, SRSF3, RNF4, TMCC3, MPHOSPH8, NPC1, ZFAND5, CD46, AARS1, SNRPB2, PCNX4, MARCHF1, GNS, CERK,
PEAK1, PWP1, FNIP2, SNRPN, TBC1D8, ADGRL4, FMNL2, UVRAG, ZBTB7A, EIF4E, TMPO, RRBP1, FST, NAMPT, ATN1, MRPS25, CDC42BPA, NFAT5, TNPO1, ITSN2, COX20, REV3L, TPM4, ADRB1, STC1,
AGO4, BPNT2, MRPL37, HAPSTR1, RAB29, GNPDA1, FOXN3, TOP1, HGSNAT, XRN1, RAB5A, PRKCE, ST3GAL2, RSBN1, MYO18A, MEIS3, ATMIN, DNAJC5, VAMP2, EXOC5, OTULIN, ELL2, RNF215, AP000944.5, NRAS,
SMIM14, SKI, SPOCK2, AL121758.1, CCDC85A, NOM1, PRKAA1, ZNF264, CAMK1D, TRIP13, SLC24A3, G3BP2, AP1S3, ONECUT2, SPATA2, PFN2, KCNK1, RAB6A, SLC23A2, TLR4, EDEM3, ZRANB2, ADGRG6, PDE10A, NPTX1,
SIRT6, USP21, NAB1, BLZF1, RNF44, ZNF217, MIDEAS, HAND2, EPS8, GPR180, KDELR2, C11orf24, PPP1R12A, PHTF2, PLEKHA5, UBTD2, ITPRIPL2, MACF1, KBTBD11-OT1, REG1B, TMEM121B, ITGAV, BLTP3A, CASD1, ABHD13,
SRD5A1, MSL1, MAP3K21, FAM110C, CAMK2A, MIER1, SF1, AC132217.2, INSIG1, PLSCR4, GRAMD1B, NOLC1, RFFL, NLK, FUBP1, MAPK1IP1L, SLC9A7, NOL4L, RNF13, ATP6V1H, GOLM1, MBD1, SMIM26, DCAF6, PLEKHB2,
FNIP1, VPS4B, TGFBR1, TTC28, UTP15, S100A2, APMAP, RPL26L1, TTC17, FAM220A, EIF3J, PITPNA, MTDH, TES, CANX, ERRFI1, WASF3, SLC16A9, ENTPD5, HBS1L, CCNE2, PLEKHG3, CCND1, OLFM1, ASB1,
PABIR2, AP1AR, TXNL1, ATF7IP, SYNJ1, FCHO2, MAFG, ZNF813, MECP2, NFYB, SLFN5, ZHX2, SRPK2, CCL22, NAPB, VPS54, SLX4, CLN8, ARK2N, SIK2, SLC39A6, CHP1, SDE2, SNAPC1, EPDR1,
WNT5A, LMBR1, MYLIP, CHERP, MTF1, TRIM25, RHPN2, ZBTB10, PGRMC2, TSC1, MAP3K20, NCKAP5, PLEKHG1, OGFOD1, CD9, BTG1, CRKL, SNX10, F2RL1, TBC1D5, FOSL2, SEPTIN8, RECK, DACT1, CCNG1,
SLC2A13, TAF1, BCAT2, ERP44, FOXO3, WASHC5, SLC4A7, MTMR9, SESN3, MARCHF3, CLCN5, GTF2E2, ATP2B1, ATP5MJ, ZNF273, DCN, HNRNPA1, ZNF772, ADAM10, SLC12A2, ZFC3H1, EP400, CDC37L1, RYBP, LURAP1L,
TESK1, DNAJC30, FUT8, ARID5B, PLAG1, GRHL2, ITGA8, EPN2, PHLPP2, MOB3B, AXL, TRIP11, CHMP7, SLC46A3, RBM10, GOLGA4, RAB1A, RAPGEF3, MIMS1, KLF2, BCL2L11, CHRM2, SPARC, PLCB1, MAP4K4,
IGF2, SERTAD3, RAB6B, AC012213.5, RAB3B, ZNF530, OTUD3, ASAP1, ATP2A2, ZC2HC1A, PHC3, SOCS5, ANKRA2, PAX5, FBXW7, ADAM19, SPECC1L, BASP1, SESTD1, SASH1, THAP9, EIF1AX, CPD, NUTF2, ZNF532,
JOSD1, PPP1R3C, PIGA, TCF4, DDX3X, NFATC2IP, SEC62, ARIH1, LRP1B, SLC6A14, SLC25A10, STX6, PTPRJ, EML4, IDH1, FBN1, GART, VCF1, RAB8B, ZNF521, ABHD12, PYGO2, HNRNPH1, BMPR2, STS,
CUX1, DNAJB12, CMTR2, PTPRG, ZNF224, RBBP6, PDE3B, SALL1, USP46, MAT2B, SLMAP, PRR16, FAS, ZNF711, ADD3, EFNB2, AGO1, GPR137B, CFL2, PKDCC, IGFBP3, HIPK3, PAFAH1B1, ZKSCAN2, ATP6V1A,
GRAMD4, GATM, CADM2, RABGAP1L, CHIC1, CPLX1, FRYL, ESR1, WEE1, ZNF260, AP5M1, PIKFYVE, STAG2, SMG1, SIK1, SPIDR, SGPP1, CHD9, PITPNM2, DYNLT3, LRIG3, NCK2, EPG5, FAT1, C4orf46,
FNDC3B, DPYSL2, GLRX3, LRCH1, LARGE1, LATS2, MOAP1, EMB, CREB5, UBE2G1, MARS1, GOLGA7, IFNAR2, SAR1B, FAM171B, SLC9A2, IL6ST, KMT5B, ARL1, TEAD1, SLC26A2, TOB1, ABHD14B, PNPO, NTN4,
XBP1, USP11, FBXO28, SLC7A6, CCNC, MAGOHB, FAM219A, PPP4R2, ARCN1, CPSF2, MYCL, TMED5, RNF11, NECAP1, ZNF92, CHML, PPIC, APH1B, FARP1, ANKRD13C, GID4, DAB2IP, CXorf38, CTDSPL2, CDK13,
ATP6V0A2, EPB41L4A, ZNF253, HERPUD2, TMEM50A, FAM168B, SETD1B, NIBAN1, TARDBP, STOM, PRKAB2, PDS5B, ABHD17C, MRFAP1L1, SERTAD4, ZNF469, VPS36, TBL1XR1, LRRC58, GRAMD2B, ARL5B, ARHGAP24, ACAP2, CDH13, SHE,
TXNRD1, TMEM143, KPNA1, ARL10, FHL2, AGPAT5, SZRD1, TMEM181, PTAR1, DICER1, TGIF1, CDK6, PTK2, CHST12, NCOA2, RBPJ, RAB21, PTGFRN, SRL, MME, SOBP, MTFMT, ARHGAP29, SSR3, ARHGEF17,
NRF1, CNOT6, SOX11, CBX4, DMXL1, CLTA, TMCC1, EIF4G2, AP1M2, BRWD1, AMOTL2, RAB3C, IREB2, B4GALT1, ESRP1, MTMR6, HNRNPU, ZEB2, CBLN4, OCIAD1, PAPSS2, COL27A1, NPNT, ZNF827, KIF5B,
KLHL15, PRNP, ZSCAN29, STYX, DHFR, GRHL1, IMPA2, TRAK2, FBXO32, LGR4, ATP8B1, HMX3, AC068896.1, PSMB6, TXNIP, STRN3, ZC3H7A, APLP2, BSN, CILK1, ELOA, STARD7, PAIP1, AIDA, FKBP1C,
NKX3-1, RGS3, GPD2, PITPNB, BCL11B, PCDH11Y, N4BP2, STAU2, CPEB2, ATRNL1, DAG1, ACVR2B, HECW2, NEO1, KLC1, ZNRF2, ABLIM1, INSR, THBS4, ZFHX4, ATOSA, CENPF, NFIB, BICC1, PLCL2,
MAST3, MEX3C, LTBP2, SNN, CPNE3, MAP3K2, PIK3R3, MAN2A1, PAXIP1, WDR72, FMR1, PNISR, KAT2B, GAN, RAB12, TRIAP1, MATCAP2, ZNF140, MAP4K5, MKRN2, COL4A1, CHKA, ZNF506, BAK1, ZBTB18,
CCSER2, WRNIP1, CLIC4, SFXN1, TRAPPC2, MOCS2, COPS2, MYT1L, DNAJB9, CREB3L2, TCP1, DMD, RAPH1, C5orf24, UPF2, RRN3, PNN, ARRDC3, CAPRIN2, ATP13A3, TM9SF3, FERRY3, FAM111A, USP9X, HNRNPA2B1,
FZD6, S1PR1, ATAD2B, KLHL31, EZH1, GATA2, CLTC, HGF, PPP1R2, MTMR1, ADAMTSL1, C21orf91, YWHAH, TMF1, SOCS6, GSTA4, FZD4, PVR, VPS37B, AFF3, TACC2, ATP6V1B2, LTBP1, FBXW11, ARMC1,
EEF2K, AKAP10, JMY, FNDC3A, SNAI2, COX8A, MACIR, SYNDIG1, REXO1, PRDM2, PCGF3, OSGIN2, MLLT10, CEP135, CENPN, SLAIN2, ASPH, FAM91A1, SHCBP1, RTN1, DSEL, CNRIP1, HECTD1, DAZAP2, BAG5,
EIF1, CIDEC, NUAK2, ACTR3, MCL1, TMEM184B, KDM7A, GGA3, ZNF365, DSC3, HOXA13, COL12A1, GNAQ, YTHDF3, ZNF714, CALM3, CASK, C2orf69, ING3, MAP2K4, SUPT16H, DPYSL3, ARID1B, PMEPA1, NEK7,
MEAK7, NBR1, UBAC2, OSBPL8, FBXO33, EZH2, NT5E, JUN, DPY30, NOVA1, NDUFA1, NEMP1, WDR81, TNRC6B, NEDD4L, CALD1, METAP1, CIAO2A, ESM1, EFNB3, HYCC2, YAP1, CEBPB, DUSP6, SLC38A2,
RPL37, ARF1, PMM2, DNAAF9, FAM120A, ZDHHC21, TULP4, GOLGA1, ZMYM2, MAFK, TNFRSF19, NCOA7, JARID2, ZNF24, KLHDC10, DENND1B, TMT1A, RPL15, LRCH2, SKIL, ASXL2, RNF103, ROBO1, ZSCAN18, IFITM1,
MYEOV, UBE3A, ADAM17, CGGBP1, LMNB1, PIK3CB, DCP2, ADD1, EEA1, RBFOX1, NUFIP2, CREB1, GPBP1L1, MPP1, MTF2, GOLGA3, SACS, VMP1, MARCKS, H3-5, NF2, WDFY3, LIFR, CCDC186, PUS7L,
KLF6, BCAT1, GAA, PDS5A, TMEM87A, SLC6A1, KAT6A, KIF20A, DENND6A, CFAP263, HAS2, DDX3Y, DTL, SNX13, RNF141, LMBR1L, EEF1A1, DOCK9, SLC25A32, XYLT2, AGFG1, HERC4, PCNA, OSBPL2, SLAIN1,
EIF2AK2, NSMAF, TPPP, UBXN4, NXPE3, LYPLA1, QKI, RBM27, SPSB1, BRMS1L, ARMCX5-GPRASP2, LHFPL6, LDHB, HOXA9, NAPEPLD, VPS50, BCL11A, VSIG10, RHOBTB3, DENND4B, EGR2, SORBS1, USP45, POFUT3, CAVIN2,
TRAM2, CSMD1, FZD10, ZNF776, EFR3A, QSER1, ADRA2A, PEX3, EEF1AKMT2, KLF5, NCOA3, HIVEP1, PEAR1, LHFPL2, ZNF512B, MYH9, STX16, CCT6A, TRAFD1, RASAL2, SYT1, NAA30, SCML2, SLC12A5, CADM1,
CHGA, SATB1, CACNA1I, KITLG, WDR43, INSM1, ZFX, AFF4, COL5A1, CYRIB, PROX1, SENP2, TMEM242, LIMCH1, ABI1, CDKN1A, ZFYVE21, LARP1, DHTKD1, NRXN3, HMGCS2, MTPN, CXXC5, EVX2, DDIT4,
SMAD7, MKLN1, MAN1A1, ELK4, GOLPH3L, SGK3, ARG1, RNF38, MBOAT2, SCAF11, CMBL, CNTNAP1, EXOC3, CD55, RPS24, HEG1, AHCTF1, KIT, CHCHD10, RPP30, PTGES2, SYTL5, GDI2, NFIC, SCN2A,
PPP1R37, GAP43, KLF3, ABCD3, FAM13B, SHISA5, TM2D2, KHNYN, PCTP, USP34, POLK, TFRC, LIMA1, TENT2, USP31, SLC30A7, ARNT2, SLC16A6, ETAA1, HMGA2, CDKN1B, SLC4A4, SQLE, SMAD6, EGR1,
MIA3, ZBTB34, PPAT, CNTN1, WDR20, ENTPD4, NOL7, TACC1, PRKAA2, MRPS21, CBL, PIK3R1, TAF15, KLHL42, CACNA2D1, SLC1A2, ITGA6, TFPI2, SREK1IP1, STEAP2, SCRN1, ASF1B, HOXB8, CD44, GLCE,
TPM1, RNF2, PAX9, MBNL1, MFHAS1, ITCH, ATXN7, PCMTD1, ZNF595, VAT1, LEPROTL1, RAP1A, UST, SPOPL, IRX2, ADM, STX17, HOXD13, GOLGA8A, AP1G1, CLCC1, CPTP, CNR1, TNFRSF10B, TMEM268,
TGFB1I1, ERGIC2, IRS2, FGF2, SRPRA, BMP2K, BTBD2, SNAP23, RAB18, MIER3, MYCBP2, STIL, TMEM128, ZNF292, PTPN11, CLASP2, ZNF121, SLC38A1, MYNN, P3H3, TMC7, WASL, EID2B, FAM174A, DUSP10,
TTPAL, TOR1AIP2, SMPD1, PPARA, TMEM9B, GNG12, TEX2, DDHD2, RFX7, CALCOCO2, RIC1, SSR2, DPY19L4, CD47, JPT2, SPAG5, PPP1R12C, ABL2, IGFBP5, EN2, FBXO30, TLCD4, TCERG1, CEP20, ERLIN2,
OTUD6B, RGS5, USP25, ERBIN, MATR3, TMEM47, RORA, CD2AP, RNF217, HAND1, ABCC5, SYN2, WDR26, FBXO11, RPS6KA4, E2F3, TPCN1, MAST4, LCOR, SLC25A36, KIAA1671, SLC50A1, OTUD4, TCFL5, CERT1,
SMURF1, ARRDC4, RAD21, PTGER4, KIAA0040, DUS2, MIB1, INO80E, SLC11A2, BAZ2B, GUCY1A1, TGM2, LTAP1, GPM6B, RPA2, TRAK1, CCDC144A, MSRB2, ATP10D, PPP1R15B, GTF2A1, ADCY9, SEMA3A, KCNC4, MRPS16,
PI15
